Organism: Mus musculus
Source: Alliance of Genome Resources disease annotations
Evidence codes: IEA electronic annotation; TAS traceable author statement

Associated genes (1):
- Glra1 (glycine receptor, alpha 1 subunit): implicated, TAS (Glra1<tm1Betz>) PMID:17114051; TAS (Glra1<tm1Rah>) PMID:12954867; TAS (Glra1<spd-ot9J>); 1 more | implicated via orthology, IEA based on GLRA1 (Hsa)

Disease: hyperekplexia 1
A hyperekplexia that has material basis in heterozygous, homozygous, or compound heterozygous mutation in the GLRA1 gene on chromosome 5q32.
Identifier: DOID:0060696
Synonyms: GLRA1-related condition; hereditary hyperekplexia 1; HKPX1
Parent terms: is a autosomal dominant disease; is a autosomal recessive disease; is a hyperekplexia
